ventricular cardiac muscle cell differentiation (GO:0055012)
Danio rerio, FishEnrichr library GO Biological Process GeneRIF

Set type: genes linked to the term through PubMed papers that mention both

Genes (11):
- fosl2 (FOS like 2, AP-1 transcription factor subunit)
- kdm6ba (lysine demethylase 6Ba)
- kdm6bb (lysine demethylase 6B b)
- nkx2-5 (NK2 homeobox 5)
- nkx2.7 (NK2 transcription factor related 7)
- notch1a (notch receptor 1a)
- popdc2 (popeye domain cAMP effector 2)
- rock2a (rho-associated, coiled-coil containing protein kinase 2a)
- serpine1 (serpin peptidase inhibitor, clade E (nexin, plasminogen activator inhibitor type 1), member 1)
- tbx1 (T-box transcription factor 1)
- tbx5a (T-box transcription factor 5a)
